negative regulation of chondrocyte proliferation
Canis lupus familiaris, Gene Ontology annotations

Any process that stops, prevents, or reduces the frequency, rate or extent of the multiplication or reproduction of chondrocytes by cell division, resulting in the expansion of their population. A chondrocyte is a polymorphic cell that forms cartilage.

Identifier: GO:1902731
Synonyms: down regulation of cartilage cell proliferation; down regulation of chondrocyte cell proliferation; down regulation of chondrocyte proliferation; down-regulation of cartilage cell proliferation; down-regulation of chondrocyte cell proliferation; down-regulation of chondrocyte proliferation
Parent terms: is a negative regulation of cell population proliferation
Regulates: negatively regulates chondrocyte proliferation
Aspect: biological process
Evidence codes: IEA electronic annotation

Genes annotated directly (2):
- BMPR2 (bone morphogenetic protein receptor type 2): involved in, IEA
- SMAD7 (SMAD family member 7): involved in, IEA
